Organism: Homo sapiens
Source: Enrichr library Pfam InterPro Domains
Set type: genes whose proteins contain a domain or belong to a family
Resource: ftp://ftp.ebi.ac.uk/pub/databases/interpro/

Genes (22):
BET1, STX8, STX5, STX3, SNAP25, STX12, SNAP29, STX10, STX4, STX17, IPR000727, STX6, STX19, SNAP23, TSNARE1, STX16, BET1L, STX1A, STX7, STX1B, STX11, STX2

Set: T SNARE
